Organism: Homo sapiens
Source: miEAA, miRWalk GO mature

microRNAs (4):
- hsa-let-7b-5p
- hsa-miR-335-5p
- hsa-miR-30b-5p
- hsa-miR-26b-5p

microRNA set: GO0033265 choline binding
